Organism: Homo sapiens
Source: Harmonizome dataset PFOCR Pathway Figure Associations 2024
Set type: pathway
Association: protein-pathway associations extracted from figures in published literature
Measurement: association by literature curation

Genes (42):
ACSL3, BRCA1, BUB1, CCNA2, CCNB1, CCNB2, CDKN1A, CDT1, CENPE, CHEK1, EZR, FOSL1, GDF15, GTSE1, HBEGF, HMGN2, HMMR, IER3, IGFBP3, IL6, MAD2L1, MCM6, MMP9, MSH2, NCAPG,
NDC80, NEK2, PBK, PHLDA3, PLAUR, POLE2, PRC1, PTGS2, RRM2, SPP1, TMEM97, TNFRSF10B, TNFRSF10C, TOP2A, TP53, UBE2C, UPP1

Set: PMC3148653__F3
Network of TP53-regulated genes (Pathway Figure Optical Character Recognition, )
Study: PMC3148653
Link: https://pfocr.wikipathways.org/figures/PMC3148653__F3.html
